Organism: Drosophila melanogaster
Source: Gene Ontology annotations
Aspect: biological process
Evidence codes: IMP mutant phenotype

Genes annotated directly (3):
- N (Notch): involved in, IMP (part of eye-antennal disc morphogenesis) PMID:28708823
- sqa (spaghetti-squash activator): involved in, IMP (part of eye-antennal disc morphogenesis) PMID:28708823
- zip (zipper): involved in, IMP (part of eye-antennal disc morphogenesis) PMID:28708823

Further genes annotated to more specific terms (7):
- wg (wingless)
- fog (folded gastrulation)
- hkb (huckebein)
- Kr (Kruppel)
- ct (cut)
- RhoGEF2 (Rho guanine nucleotide exchange factor 2)
- Rho1 (Rho1)

GO term: morphogenesis of an epithelial fold
The morphogenetic process in which an epithelial sheet bends along a linear axis.
Identifier: GO:0060571
Synonyms: epithelial folding
Parent terms: is a morphogenesis of an epithelium
Child terms with annotated genes: posterior midgut invagination (4); morphogenesis of an epithelial bud (3)
